Organism: Mus musculus
Source: miEAA, miRPathDB KEGG mature

microRNAs (28):
mmu-miR-1194 mmu-miR-122-5p mmu-miR-1224-5p mmu-miR-126a-5p mmu-miR-148a-3p mmu-miR-148b-3p mmu-miR-152-3p mmu-miR-181b-5p mmu-miR-181c-5p mmu-miR-181d-5p mmu-miR-1960 mmu-miR-291a-3p mmu-miR-294-3p mmu-miR-295-3p mmu-miR-302a-3p mmu-miR-302b-3p mmu-miR-302d-3p mmu-miR-3058-5p mmu-miR-3077-3p mmu-miR-3106-5p mmu-miR-3471 mmu-miR-3475-3p mmu-miR-378a-3p mmu-miR-493-3p mmu-miR-509-5p
mmu-miR-5114 mmu-miR-5133 mmu-miR-712-5p

microRNA set: Phagosome
